# proteasome complex

Organism: Bos taurus
Source: Gene Ontology annotations
Aspect: cellular component
Evidence codes: IBA biological aspect of ancestor; IEA electronic annotation; ISS sequence or structural similarity

A large multisubunit complex which catalyzes protein degradation, found in eukaryotes, archaea and some bacteria. In eukaryotes, this complex consists of the barrel shaped proteasome core complex and one or two associated proteins or complexes that act in regulating entry into or exit from the core.

Genes annotated directly (4):
- ADRM1 (ADRM1 26S proteasome ubiquitin receptor): part of, ISS
- PSMC2 (proteasome 26S subunit, ATPase 2): part of, ISS; IEA
- PSMC5 (proteasome 26S subunit, ATPase 5): part of, ISS; IEA
- SEM1 (SEM1 26S proteasome subunit): part of, ISS; IBA

Genes annotated directly: part of, IEA (28):
- PRICKLE1 (prickle planar cell polarity protein 1)
- PSMA1 (proteasome 20S subunit alpha 1)
- PSMA5 (proteasome 20S subunit alpha 5)
- PSMA6 (proteasome 20S subunit alpha 6)
- PSMB1 (proteasome 20S subunit beta 1)
- PSMB10 (proteasome 20S subunit beta 10)
- PSMB2 (proteasome 20S subunit beta 2)
- PSMB4 (proteasome 20S subunit beta 4)
- PSMB5 (proteasome 20S subunit beta 5)
- PSMB6 (proteasome 20S subunit beta 6)
- PSMB7 (proteasome 20S subunit beta 7)
- PSMB8 (proteasome 20S subunit beta 8)
- PSMB9 (proteasome 20S subunit beta 9)
- PSMC3 (proteasome 26S subunit, ATPase 3)
- PSMC4 (proteasome 26S subunit, ATPase 4)
- PSMC6 (proteasome 26S subunit, ATPase 6)
- PSMD1 (proteasome 26S subunit, non-ATPase 1)
- PSMD10 (proteasome 26S subunit, non-ATPase 10)
- PSMD13 (proteasome 26S subunit, non-ATPase 13)
- PSMD2 (proteasome 26S subunit ubiquitin receptor, non-ATPase 2)
- PSMD3 (proteasome 26S subunit, non-ATPase 3)
- PSMD4 (proteasome 26S subunit ubiquitin receptor, non-ATPase 4)
- PSMD6 (proteasome 26S subunit, non-ATPase 6)
- PSMD8 (proteasome 26S subunit, non-ATPase 8)
- PSME1 (proteasome activator subunit 1)
- PSME3 (proteasome activator subunit 3)
- UBR1 (ubiquitin protein ligase E3 component n-recognin 1)
- VCP (valosin containing protein)

Further genes annotated to more specific terms (17):
UBQLN4, PSMA3, PSME4, PSMA4, A0A3Q1LX83, PSME2, PSMD9, PSMD11, PSMA7, PSMA8, PSMD5, PSMD12, PSMB3, PSMA2, PSMB11, PSMD7, PSMD14

Identifier: GO:0000502
Synonyms: proteasome
Parent terms: is a intracellular protein-containing complex; is a endopeptidase complex
Child terms with annotated genes: proteasome core complex (20); proteasome accessory complex (24); nuclear proteasome complex (1); cytosolic proteasome complex (1); spermatoproteasome complex (4)
